immunodeficiency 106
Mus musculus, Alliance of Genome Resources disease annotations

A primary immunodeficiency disease that is characterized by increased susceptibility to viral infections beginning in infancy or early childhood and that has material basis in homozygous or compound heterozygous mutation in the IFNAR1 gene on chromosome 21q22.

Identifier: DOID:0061075
Synonyms: IMD106; immunodeficiency 106, susceptibility to viral infections
Parent terms: is a autosomal recessive disease; is a primary immunodeficiency disease
Evidence codes: IEA electronic annotation

Associated genes (1):
- Ifnar1 (interferon (alpha and beta) receptor 1): implicated via orthology, IEA based on IFNAR1 (Hsa)
